Paneth cell, Colon epithelium
Homo sapiens, CellMarker 2.0

Cell Ontology: CL:0000510
Papers: A Proximal-to-Distal Survey of Healthy Adult Human Small Intestine and Colon Epithelium by Single-Cell Transcriptomics. Cellular and molecular gastroenterology and hepatology 2022 (PMID 35176508)
Tissue: Colon epithelium
Condition: normal

Marker genes (4):
- PLA2G2A (phospholipase A2 group IIA): experiment (PMID 35176508)
- DEFA5 (defensin alpha 5): experiment (PMID 35176508)
- DEFA6 (defensin alpha 6): experiment (PMID 35176508)
- ITLN2 (intelectin 2): experiment (PMID 35176508)
